# Abnormal Neuron Physiology MP:0004811

Organism: Mus musculus
Source: Enrichr library MGI Mammalian Phenotype Level 4 2024
Set type: genes associated with a phenotype
Resource: http://www.informatics.jax.org/

Genes (128):
- Gria4 (glutamate receptor, ionotropic, AMPA4 (alpha 4))
- Ltn1 (listerin E3 ubiquitin protein ligase 1)
- Cln6 (ceroid-lipofuscinosis, neuronal 6)
- Napb (N-ethylmaleimide sensitive fusion protein attachment protein beta)
- Ndufs4 (NADH:ubiquinone oxidoreductase core subunit S4)
- Gpr88 (G-protein coupled receptor 88)
- Kif20b (kinesin family member 20B)
- Pax6 (paired box 6)
- Cadps (Ca2+-dependent secretion activator)
- Pex5l (peroxisomal biogenesis factor 5-like)
- Setx (senataxin)
- Slc4a10 (solute carrier family 4, sodium bicarbonate cotransporter-like, member 10)
- Zbtb18 (zinc finger and BTB domain containing 18)
- Il10 (interleukin 10)
- Dpysl5 (dihydropyrimidinase-like 5)
- Abca13 (ATP-binding cassette, sub-family A member 13)
- Sod1 (superoxide dismutase 1, soluble)
- Slc6a3 (solute carrier family 6 (neurotransmitter transporter, dopamine), member 3)
- Tbr1 (T-box brain transcription factor 1)
- Grm3 (glutamate receptor, metabotropic 3)
- Senp2 (SUMO/sentrin specific peptidase 2)
- Filip1 (filamin A interacting protein 1)
- Rgs14 (regulator of G-protein signaling 14)
- Tlr3 (toll-like receptor 3)
- Shank3 (SH3 and multiple ankyrin repeat domains 3)
- Taok1 (TAO kinase 1)
- Plxna2 (plexin A2)
- Nppc (natriuretic peptide type C)
- Cnr1 (cannabinoid receptor 1)
- Chd8 (chromodomain helicase DNA binding protein 8)
- Chd7 (chromodomain helicase DNA binding protein 7)
- Ca8 (carbonic anhydrase 8)
- Stim2 (stromal interaction molecule 2)
- Ptprs (protein tyrosine phosphatase receptor type S)
- Tacr1 (tachykinin receptor 1)
- Gpr37 (G protein-coupled receptor 37)
- Wasf1 (WASP family, member 1)
- Pak3 (p21 (RAC1) activated kinase 3)
- Cacna1c (calcium channel, voltage-dependent, L type, alpha 1C subunit)
- Camk2a (calcium/calmodulin-dependent protein kinase II alpha)
- Snph (syntaphilin)
- Cdnf (cerebral dopamine neurotrophic factor)
- Slc6a5 (solute carrier family 6 (neurotransmitter transporter, glycine), member 5)
- Slitrk6 (SLIT and NTRK-like family, member 6)
- Trim9 (tripartite motif-containing 9)
- Slc9a9 (solute carrier family 9 (sodium/hydrogen exchanger), member 9)
- Phox2b (paired-like homeobox 2b)
- Cacna1f (calcium channel, voltage-dependent, alpha 1F subunit)
- Slitrk4 (SLIT and NTRK-like family, member 4)
- Cntnap2 (contactin associated protein-like 2)
- Apaf1 (apoptotic peptidase activating factor 1)
- Il6 (interleukin 6)
- Hltf (helicase-like transcription factor)
- Slc8a2 (solute carrier family 8 (sodium/calcium exchanger), member 2)
- Trpm8 (transient receptor potential cation channel, subfamily M, member 8)
- Fth1 (ferritin heavy polypeptide 1)
- Mecp2 (methyl CpG binding protein 2)
- Prss12 (serine protease 12 neurotrypsin (motopsin))
- Lmtk3 (lemur tyrosine kinase 3)
- Cacna1g (calcium channel, voltage-dependent, T type, alpha 1G subunit)
- Tdp1 (tyrosyl-DNA phosphodiesterase 1)
- Trpv1 (transient receptor potential cation channel, subfamily V, member 1)
- Rela (Rela proto-oncogene, NFKB subunit)
- Pomc (pro-opiomelanocortin-alpha)
- Fbn1 (fibrillin 1)
- Drd2 (dopamine receptor D2)
- Dst (dystonin)
- Ppp1r9b (protein phosphatase 1, regulatory subunit 9B)
- Cc2d1a (coiled-coil and C2 domain containing 1A)
- Met (met proto-oncogene, receptor tyrosine kinase)
- Tor1a (torsin family 1, member A (torsin A))
- Myt1l (myelin transcription factor 1-like)
- Rs1 (retinoschisis (X-linked, juvenile) 1 (human))
- Kcnq2 (potassium voltage-gated channel, subfamily Q, member 2)
- Fmo1 (flavin containing monooxygenase 1)
- Pink1 (PTEN induced putative kinase 1)
- Caprin1 (cell cycle associated protein 1)
- Tmem59 (transmembrane protein 59)
- Ntrk1 (neurotrophic tyrosine kinase, receptor, type 1)
- Slc6a4 (solute carrier family 6 (neurotransmitter transporter, serotonin), member 4)
- Grin1 (glutamate receptor, ionotropic, NMDA1 (zeta 1))
- Unc13a (unc-13 homolog A)
- Stx1a (syntaxin 1A (brain))
- Eef2k (eukaryotic elongation factor-2 kinase)
- Kalrn (kalirin, RhoGEF kinase)
- Tnfrsf19 (tumor necrosis factor receptor superfamily, member 19)
- Stim1 (stromal interaction molecule 1)
- Trpa1 (transient receptor potential cation channel, subfamily A, member 1)
- Kcnj16 (potassium inwardly-rectifying channel, subfamily J, member 16)
- Htt (huntingtin)
- Trpv4 (transient receptor potential cation channel, subfamily V, member 4)
- CCL13
- Csnk1e (casein kinase 1, epsilon)
- Psap (prosaposin)
- Hcn2 (hyperpolarization-activated, cyclic nucleotide-gated K+ 2)
- Panx1 (pannexin 1)
- Kcnq3 (potassium voltage-gated channel, subfamily Q, member 3)
- Sorcs2 (sortilin-related VPS10 domain containing receptor 2)
- Stx1b (syntaxin 1B)
- Hcrtr2 (hypocretin (orexin) receptor 2)
- Cacna2d2 (calcium channel, voltage-dependent, alpha 2/delta subunit 2)
- Phf6 (PHD finger protein 6)
- Adcy3 (adenylate cyclase 3)
- Mavs (mitochondrial antiviral signaling protein)
- Cnga2 (cyclic nucleotide gated channel alpha 2)
- Bdnf (brain derived neurotrophic factor)
- Stk39 (serine/threonine kinase 39)
- Orai1 (ORAI calcium release-activated calcium modulator 1)
- Scn8a (sodium channel, voltage-gated, type VIII, alpha)
- Cpeb3 (cytoplasmic polyadenylation element binding protein 3)
- Mtnr1a (melatonin receptor 1A)
- Bbc3 (BCL2 binding component 3)
- Gtf2ird1 (general transcription factor II I repeat domain-containing 1)
- Egln3 (egl-9 family hypoxia-inducible factor 3)
- Kcnk18 (potassium channel, subfamily K, member 18)
- Tuba1a (tubulin, alpha 1A)
- Pou4f2 (POU domain, class 4, transcription factor 2)
- Cplx1 (complexin 1)
- Dlgap2 (DLG associated protein 2)
- Ppp1r9a (protein phosphatase 1, regulatory subunit 9A)
- Cngb1 (cyclic nucleotide gated channel beta 1)
- Grn (granulin)
- Tmem160 (transmembrane protein 160)
- Atp1a3 (ATPase, Na+/K+ transporting, alpha 3 polypeptide)
- Minpp1 (multiple inositol polyphosphate histidine phosphatase 1)
- Syt1 (synaptotagmin I)
- Pacc1 (proton activated chloride channel 1)
- Calhm1 (calcium homeostasis modulator 1)
